Set: Micrognathism
Species: Homo sapiens
Database: Harmonizome dataset DisGeNET Gene-Disease Associations
Link: https://www.disgenet.org/browser/0/1/0/C0025990
Set type: disease
Association: gene-disease associations curated from genetic association studies
Measurement: genetic association by data aggregation from genome-wide association and other genetic association studies

Genes (582):
A2ML1, ABCC9, ABL1, ACTA1, ACTB, ACTG1, ACTG2, ADAMTS2, ADGRG6, ADNP, AEBP1, AHDC1, AKT1, ALG1, ALG13, ALG8, ALG9, ALX4, AMER1, AMMECR1, ANK1, ANKLE2, ANKRD11, ANTXR1, APC,
APC2, ARCN1, ARID1B, ARID2, ARL6IP6, ARVCF, ARX, ASNS, ASXL1, ATAD3A, ATP6V1B2, ATP7A, ATR, ATRIP, ATRX, AUTS2, AXIN2, B3GALT6, B3GLCT, B9D1, B9D2, BANF1, BAZ1B, BCL11B, BDNF,
BICD2, BLTP1, BMP4, BMPER, BPNT2, BPTF, BRAF, BRCA1, BRCA2, BRIP1, BUB1, BUB1B, BUB3, C12orf57, C1R, C1S, CALML3, CASK, CC2D2A, CCDC22, CCT3, CD38, CD96, CDC45, CDC6,
CDCA7, CDK13, CDK5, CDT1, CENPE, CENPF, CEP152, CEP290, CEP55, CEP57, CFL2, CHD7, CHN1, CHRNA1, CHRND, CHRNG, CHSY1, CILK1, CLCF1, CLIP2, CNTNAP1, COASY, COG1, COG4, COG7,
COG8, COL10A1, COL11A1, COL11A2, COL12A1, COL13A1, COL1A1, COL1A2, COL25A1, COL2A1, COL3A1, COL6A1, COL6A2, COL6A3, COL9A1, COL9A2, COL9A3, COMT, COTL1, COX7B, CPAP, CPLANE1, CPLX1, CREBBP, CRLF1,
CRMP1, CSNK2A1, CSPP1, CSRP3, CTBP1, CTDP1, CTSK, CTU2, CWC27, D2HGDH, DCHS1, DDR2, DDX3X, DEAF1, DHCR24, DHCR7, DHODH, DIS3L2, DNA2, DNAJC21, DNMT3B, DOCK6, DOK7, DONSON, DPAGT1,
DPH1, DPM1, DPM2, DPYD, DSTYK, DVL1, DVL3, DYNC2H1, DYNC2I1, DYNC2I2, DYRK1A, DZIP1L, EBP, ECEL1, EDA, EDARADD, EDN1, EDNRA, EED, EFEMP2, EFTUD2, EIF4A3, ELN, EMG1, EP300,
EPG5, ERBB3, ERCC1, ERCC2, ERCC4, ERCC5, ERCC6, ERGIC1, ERMARD, ESCO2, EVC, EXT2, EYA1, EZH2, FAM149B1, FAM20C, FANCA, FANCB, FANCC, FANCD2, FANCE, FANCF, FANCG, FANCI, FANCL,
FANCM, FAT4, FBN1, FGF3, FGFR1, FGFR2, FGFRL1, FIG4, FLCN, FLII, FLNA, FLNB, FLVCR2, FZD2, GATA4, GATAD2B, GBA1, GEMIN4, GHR, GJA1, GLE1, GLI3, GMNN, GNAI3, GNPAT,
GP1BB, GPC6, GPKOW, GRIP1, GSC, GTF2I, GTF2IRD1, HACD1, HAS2, HBA1, HBA2, HCCS, HDAC6, HDAC8, HELLS, HIRA, HMGA2, HNRNPH2, HNRNPU, HRAS, HSD17B4, HSPG2, HUWE1, HYLS1, HYOU1,
IDUA, IFT43, IFT80, IGF1, IGF1R, IGF2, IGFALS, INPP5E, INTU, IQSEC2, IRF2BPL, IRF6, ITGA7, JMJD1C, KAT6B, KBTBD13, KCNH1, KCNJ2, KCNJ6, KCNK4, KCNK9, KDM5C, KIAA0586, KIAA0753, KIF7,
KLHL41, KMT2A, KMT2B, KNL1, KRAS, LAGE3, LAS1L, LBR, LEMD3, LETM1, LGI4, LIFR, LIG4, LIMK1, LMNA, LMOD3, LOXL3, LRP4, LRP6, LTBP4, LZTR1, MAD2L2, MAFB, MAP2K1, MAP3K20,
MAP3K7, MAPRE2, MBD5, MCM5, MCTP2, MECP2, MED12, MITF, MKS1, MMP2, MRAS, MSTO1, MSX1, MUSK, MYCN, MYH3, MYH8, MYL2, MYMK, MYO18B, MYOD1, MYPN, NALCN, NBN, NCAPG2,
NDUFB11, NEB, NECTIN1, NEDD4L, NEK1, NEK9, NELFA, NF1, NIPBL, NMNAT2, NOTCH2, NOTCH3, NRAS, NSD1, NSD2, NSDHL, NSMCE2, NSUN2, NUP107, NUP133, NUP88, NXN, OCRL, OFD1, ORC1,
ORC4, ORC6, OSGEP, OSTM1, P4HB, PAH, PALB2, PAX6, PAX9, PCNT, PDE6D, PDGFRB, PEPD, PEX1, PEX10, PEX11B, PEX12, PEX13, PEX14, PEX16, PEX19, PEX2, PEX26, PEX3, PEX5,
PEX6, PEX7, PGAP2, PGAP3, PHF21A, PHGDH, PHIP, PI4KA, PIEZO2, PIGA, PIGL, PIGN, PIGO, PIGV, PIGW, PIGY, PIK3CA, PIK3R1, PKHD1, PLA2G6, PLAA, PLAGL1, PLK4, PLXND1, POLD1,
POLE, POLR1A, POLR1C, POLR1D, POLR3A, POMGNT1, PPP3CA, PQBP1, PRRX1, PSAT1, PSMD12, PSPH, PTDSS1, PTEN, PTH1R, PTPN11, PUF60, PUS1, PYROXD1, RAB18, RAB23, RAB3GAP1, RAB3GAP2, RAD21, RAD51,
RAD51C, RAF1, RAI1, RAPSN, RARB, RASA2, RB1, RBBP8, RBM10, RBM8A, RECQL4, REV3L, RFC2, RFT1, RFWD3, RHOBTB2, RIPK4, RIT1, RLIM, ROR2, RPGRIP1, RPGRIP1L, RPL5, RPS19, RPS28,
RPS6KA3, RRAS, RREB1, RSPO2, RUNX2, SATB2, SC5D, SCN8A, SEC24C, SEC24D, SELENON, SEMA3E, SERPINH1, SET, SETBP1, SETD2, SETD5, SF3B4, SH2B1, SH3PXD2B, SHOX, SIX1, SKI, SLC25A1, SLC25A19,
SLC25A24, SLC26A2, SLC2A10, SLX4, SMC1A, SMC3, SMOC1, SNRPB, SOS1, SOS2, SOX9, SP7, SPECC1L, SPEG, SPRED1, SPRTN, SRCAP, SRY, SSR4, STAC3, STAG2, STRA6, SUMO1, SUZ12, SYT1,
TAB2, TAF1, TAPT1, TBC1D20, TBCD, TBCE, TBL2, TBX1, TBX15, TBX4, TCOF1, TCTN2, TCTN3, TENT5A, TFAP2A, TGDS, TGFA, TGFBR1, TGFBR2, TMCO1, TMEM107, TMEM216, TMEM231, TMEM67, TNNI2,
TNNT3, TOE1, TP53RK, TP63, TPM2, TPM3, TPRKB, TRAIP, TRIM8, TRIO, TRIP11, TRIP12, TRIP13, TRPS1, TRRAP, TSEN54, TSR2, TUBB, TUBB3, TWIST1, TXNL4A, UBA1, UBE2T, UBE3B, UFD1,
UNC80, UPF3B, UTP23, VAC14, VARS1, VPS13B, VPS33B, WASHC5, WDPCP, WDR26, WDR35, WDR4, WDR73, WFS1, WNT1, WNT10A, WNT10B, WNT3, WNT5A, WNT7A, WT1, XRCC2, XRCC4, YARS2, ZBTB18,
ZBTB24, ZC4H2, ZDHHC9, ZMPSTE24, ZNF292, ZNF335, ZNF341
